Organism: Homo sapiens
Source: Enrichr library HuBMAP ASCTplusB augmented 2022
Set type: marker genes of a cell type
Resource: https://hubmapconsortium.github.io/ccf-asct-reporter/

Genes (118):
A2M ACKR1 ACKR4 ALDH1A1 ALPL ANPEP APLNR AQP1 AQP9 BMP2 C1QA C1QC C1S C3 C5AR1 CAV1 CCL14 CCL18 CCL19 CCL2 CCL20 CCL21 CCN2 CCN4 CCR1
CD14 CD163 CD274 CD33 CD34 CD68 CD9 CDH5 CLDN11 CLEC10A CMKLR1 CNRIP1 COL1A1 COL1A2 COL3A1 CSF1R CSF3R CX3CL1 CXCL1 CXCL12 CXCL2 CXCL5 CYYR1 DAB2 DKK2
DLC1 DLL4 EDNRB ERG FBN1 FIBIN FOXC2 FPR1 FRZB GAS1 GFRA1 GJA1 GNG11 GPNMB HGF HSPB7 ICAM1 IGFBP5 IGFBP7 IL33 IL3RA IRAK3 ISLR ITGAM KDR
LDB2 LYVE1 LYZ MARCO MEDAG MFAP4 MMP14 MMP2 MMP9 NNMT NRP2 NT5E PDGFRA PDGFRB PDPN PECAM1 PRKG1 PROX1 PTN PTPRC RAMP2 RAMP3 RUNX1T1 S100A8 SELE
SERPINF1 SFRP1 SFRP2 SFRP4 SLCO2B1 SOX17 SPARC STAB1 TEK THBS2 THY1 TIMP3 TLR8 TNC TNFRSF11B TNFRSF9 VCAN VEGFC

Gene set: Lymphatic Endothelial Cell-Subcapsular Sinus Floor - Lymph Node
